GO term: olfactory behavior
Species: Mus musculus
Database: Gene Ontology annotations
Description: The behavior of an organism in response to an odor.
Identifier: GO:0042048
Synonyms: behavioral response to scent; behavioral response to smell; behavioural response to odour; behavioural response to scent; behavioural response to smell; olfactory behaviour
Parent terms: is a chemosensory behavior
Child terms with annotated genes: olfactory learning (6)
Aspect: biological process
Evidence codes: IBA biological aspect of ancestor; IEA electronic annotation; IGI genetic interaction; IMP mutant phenotype

Genes annotated directly (11):
- Ubr3 (ubiquitin protein ligase E3 component n-recognin 3): acts upstream of or within, IMP PMID:17462990
- Wfs1 (wolframin ER transmembrane glycoprotein): involved in, IEA
- Lmx1b (LIM homeobox transcription factor 1 beta): acts upstream of, IGI with Lmx1a PMID:25915474 | involved in, IEA
- Shank1 (SH3 and multiple ankyrin repeat domains 1): involved in, IMP PMID:21695253
- Gjb4 (gap junction protein, beta 4): acts upstream of or within, IMP PMID:17728008
- Chd7 (chromodomain helicase DNA binding protein 7): acts upstream of or within, IMP PMID:19279158
- Cfap69 (cilia and flagella associated protein 69): involved in, IMP PMID:28495971; IBA
- Bbs1 (Bardet-Biedl syndrome 1): acts upstream of or within, IMP PMID:18032602
- Atp6v1b1 (ATPase, H+ transporting, lysosomal V1 subunit B1): acts upstream of or within, IMP PMID:23028982
- Gucy2d (guanylate cyclase 2d): involved in, IMP PMID:20637621
- Lmx1a (LIM homeobox transcription factor 1 alpha): acts upstream of, IGI with Lmx1b PMID:25915474 | involved in, IEA

Further genes annotated to more specific terms (5):
Adcy3, Drd4, Grin1, Mup20, Tpbg
